GO term: sodium:dicarboxylate symporter activity
Species: Danio rerio
Database: Gene Ontology annotations
Description: Enables the transfer of a solute or solutes from one side of a membrane to the other according to the reaction: dicarboxylate(out) + Na+(out) = dicarboxylate(in) + Na+(in).
Identifier: GO:0017153
Parent terms: is a dicarboxylic acid transmembrane transporter activity; is a organic acid:sodium symporter activity
Child terms with annotated genes: glutamate:sodium symporter activity (2)
Aspect: molecular function
Evidence codes: IBA biological aspect of ancestor

Genes annotated directly (1):
- slc13a5a (solute carrier family 13 member 5a): enables, IBA

Further genes annotated to more specific terms (2):
slc1a2b slc1a6
